microRNA set: CORVET complex (GO:0033263)
Species: Mus musculus
Database: miEAA, GO Annotations indirect mature

microRNAs (15):
mmu-miR-1187 mmu-miR-1198-5p mmu-miR-297a-5p mmu-miR-297b-5p mmu-miR-297c-5p mmu-miR-3100-3p mmu-miR-466a-5p mmu-miR-466d-5p mmu-miR-466e-5p mmu-miR-466i-5p mmu-miR-466k mmu-miR-466l-5p mmu-miR-466p-5p mmu-miR-511-3p mmu-miR-542-3p
